Organism: Schizosaccharomyces pombe
Source: PomBase single-locus phenotype annotations

Genes whose perturbation gives this phenotype (4):
- end4 (clathrin adaptor End4): end4delta (deletion, microscopy) PMID:21832151
- erg2 (C-8 sterol isomerase Erg2): erg2delta (deletion, microscopy) PMID:21832151
- fim1 (fimbrin): fim1delta (deletion, microscopy) PMID:21832151
- myo1 (myosin I myo1): myo1delta (deletion, microscopy) PMID:21832151

Phenotype: decreased endocytosis during meiotic cell cycle
A cellular process phenotype in which the occurrence of endocytosis is decreased during the meiotic cell cycle. A phenotype may affect endocytosis of all cargoes, or of specific cargo such as a particular protein.
Identifier: FYPO:0004446
Synonyms: reduced actin-mediated endocytosis during meiotic cell cycle; reduced endocytosis during meiotic cell cycle
Parent terms: is a abnormal endocytosis; is a abnormal cellular process during meiotic cell cycle
